# DPF3 (double PHD fingers 3)

Organism: Homo sapiens
Source: ChEA3, GTEx co-expression library
Content: the 300 genes whose expression follows the factor's most closely across GTEx samples

Co-expressed genes (300):
DCUN1D2, NDUFS7, FNDC5, PLPP7, PFKM, PDE4DIP, EEF1A2, TMEM143, RPL3L, ANK1, TUBA8, RPP14, ACTN2, FKBP3, VDAC3, PDK2, ASB10, SPTB, MYOM1, DTWD2, NIPSNAP2, SEMA6C, FITM1, TRIM54, MYOM3,
SRL, UBE2D4, TNNC1, CAV3, SUCLA2, PDHX, MAPDA, DUSP26, PTGES3L, MYPN, KCNJ12, NT5C1A, MB, AK1, SRPK3, OBSCN, LRRC20, PKIA, BTBD1, DCAF6, PHKG1, PROB1, FXR2, TRDN, ANO5,
CECR2, SCHIP1, RBM24, C19orf47, RRAGD, JPH1, LRRC39, GOT2, KBTBD12, ENO3, ADSS1, POPDC3, SMYD1, TCAP, ASB11, MACROD1, MYO18B, COQ3, LMOD3, SCN1B, ART3, COX6A2, FSD2, LRRC2, MRPS9,
SLC25A12, COQ10A, APOBEC2, UNC45B, CCDC43, PERM1, MYOM2, USP13, TXLNB, ZYG11B, PRKN, RTN4IP1, DGCR6, NDUFB9, CKM, CAND2, SH3BGR, PRKAA2, PPP1R3A, NDUFS2, CEP85, UBAC1, NRAP, UQCRFS1, NDUFV3,
COX10, NDUFS1, DUSP28, C10orf71, TMEM38A, ANKRD39, UBR3, MAPK12, KCNJ11, USP28, MTLN, LMOD2, IDI2-AS1, SGCG, NDUFB10, PYGM, SMPX, CMYA5, LDB3, GYS1, VWA8, CAVIN4, PGM1, NDUFA7, SOX9-AS1,
ENDOG, PLA2G4C, CLIC5, ASB15, CKMT2, RNFT1-DT, ASB8, TARS3, PPP2R3B, STYXL2, NDUFAF6, ACO2, ZNF106, TRIM72, PTGR2, CCDC28B, SYPL2, MYOZ1, ALPK3, FXR1, COPS5, UQCC1, NNT, DUSP13B, CIPC,
SLC29A2, C15orf61, RNF123, LYRM7, PACSIN3, NDUFAF5, SIRT4, CHCHD3, MYH7, SLC25A34, TMEM201, LRRC14B, FBXO40, SLC25A11, UQCR10, MRPS7, NDUFA12, CAP2, PRKACA, TIMM21, VN1R1, ANKRD23, LINGO4, ATP2A2, MRS2,
EYA4, ASB16, SLC25A4, ZNF41, RAPSN, HJV, SPAG7, COX7A1, ANKRD9, COX5A, RTN2, TNNT1, CFAP61, CASQ1, MYO18A, NDUFB3, LINC01128, VDAC1, RPP25L, KCNA7, DUSP29, DMAC1, GOT1, EMC6, PDCD2L,
PHYH, TMEM182, CAPN3, HADHB, SYNPO2L, NDUFC1, NXPE3, FEM1A, ASB2, MRPL15, MYOT, PEBP4, C3orf18, TNNI1, COQ5, OGDH, MRPS28, JSRP1, EIF2B3, ST3GAL3, PRADC1, CACNG6, ACADM, ADPRHL1, CUL5,
LIAS, PRSS56, TMEM38B, GFM1, XTBD1, ACTA1, MDH2, LINC00515, TMOD4, COQ8A, ASB12, MYL1, TRPT1, SLN, CISD1, PCNT, ACYP2, ZC3HC1, MYL2, NDUFAF1, SDHA, SMTNL2, IMMP1L, CDH15, CACNA1S,
MYLK2, DENND5B, BIN1, HSF2, ALKBH5, UQCRC1, LRRC47, STAC3, LBX1, GIN1, RPUSD4, MIEF2, TTN, ALPK2, CUTC, OPTN, RAB12, NDUFB4, NDUFS3, SDHB, KLHL41, SAMM50, UBFD1, RYR1, SLC8A3,
NDUFS4, GMPR, NDUFA9, SMCO1, EPM2A, COQ6, S100A1, IDI2, IPO13, TNNI2, C22orf39, NAA30, ILRUN, UQCC6, MIR1-1HG, CDK16, FUNDC2, PCBD2, UQCRC2, POPDC1-AS1, NDUFV2, UBE2QL1, LSMEM2, LINC01719, DHRS7C
